Organism: Rattus norvegicus
Source: Rat Genome Database disease ontology annotations
Evidence codes: ISO sequence orthology

Genes annotated directly (1):
- Crhbp (corticotropin releasing hormone binding protein): ISO PMID:30844877

Disease: polysubstance abuse
This is a multiple substance-related disorder that involves a maladaptive pattern of substance use leading to significant impairment in functioning. It features the recurring misuse or abuse of two or more drugs in combination despite negative consequences.
Identifier: DOID:9008683
Synonyms: multiple substance abuse
Parent terms: is a substance abuse
